GO term: splicing factor binding
Species: Drosophila melanogaster
Database: Gene Ontology annotations
Description: Binding to a protein involved in the process of removing sections of the primary RNA transcript to form the mature form of the RNA.
Identifier: GO:1990935
Parent terms: is a protein binding
Aspect: molecular function
Evidence codes: IDA direct assay

Genes annotated directly (1):
- CG10984 (uncharacterized protein): enables, IDA (has input CG44249) PMID:38837887
